# increased histone H4-K16 acetylation at protein coding gene during vegetative growth

Organism: Schizosaccharomyces pombe
Source: PomBase single-locus phenotype annotations

A cellular process phenotype observed in the vegetative growth phase of the life cycle in which the acetylation of lysine at position 16 of histone H4 in regions containing protein coding genes occurs to a greater extent than normal.

Genes whose perturbation gives this phenotype (1):
- clr3 (class 2 histone deacetylase Clr3): clr3delta (deletion, Chromatin immunoprecipitation experiment) PMID:16079916

Identifier: FYPO:0007635
Synonyms: increased histone H4K16 acetylation at protein coding gene during vegetative growth; increased histone H4K16 acetylation at protein-coding gene during vegetative growth
Parent terms: is a increased histone H4-K16 acetylation during vegetative growth
